Organism: Rattus norvegicus
Source: miEAA, GO Annotations indirect mature

microRNAs (1):
- rno-miR-195-5p

microRNA set: neuron projection maintenance (GO:1990535)
